Organism: Canis lupus familiaris
Source: Gene Ontology annotations
Aspect: biological process
Evidence codes: ISS sequence or structural similarity

Genes annotated directly (1):
- PLA2G7 (phospholipase A2 group VII): involved in, ISS

Further genes annotated to more specific terms (2):
LPCAT2, CHPT1

GO term: platelet activating factor metabolic process
The chemical reactions and pathways involving platelet activating factor, 1-O-alkyl-2-acetyl-sn-glycerol 3-phosphocholine, where alkyl = hexadecyl or octadecyl. Platelet activating factor is an inflammatory mediator released from a variety of cells in response to various stimuli.
Identifier: GO:0046469
Synonyms: PAF metabolic process; PAF metabolism; platelet activating factor metabolism
Parent terms: is a glycerophospholipid metabolic process; is a ether lipid metabolic process
Child terms with annotated genes: platelet activating factor biosynthetic process (2); platelet activating factor catabolic process (1)
